Organism: Saccharomyces cerevisiae S288C
Source: Gene Ontology annotations
Aspect: biological process
Evidence codes: IEA electronic annotation

Genes annotated directly (2):
- GPD2: involved in, IEA
- GPD1: involved in, IEA

GO term: glycerol-3-phosphate catabolic process
The chemical reactions and pathways resulting in the breakdown of glycerol-3-phosphate, a phosphoric monoester of glycerol.
Identifier: GO:0046168
Synonyms: glycerol-3-phosphate breakdown; glycerol-3-phosphate catabolism; glycerol-3-phosphate degradation
Parent terms: is a glycerol-3-phosphate metabolic process; is a organophosphate catabolic process; is a carbohydrate derivative catabolic process
